# microfibril

Organism: Canis lupus familiaris
Source: Gene Ontology annotations
Aspect: cellular component
Evidence codes: IBA biological aspect of ancestor; IEA electronic annotation

Extracellular matrix components occurring independently or along with elastin. Thought to have force-bearing functions in tendon. In addition to fibrillins, microfibrils may contain microfibrillar-Associated Proteins (MFAPs): MFAP1, MFAP2 (also known as MAGP-1), MFAP3, MFAP4, and MFAP5 (also known as MAGP-2).

Genes annotated directly (1):
- MFAP2 (microfibril associated protein 2): is active in, IBA | located in, IEA | part of, IEA

Genes annotated directly: located in, IEA (17):
- ADGRE2 (adhesion G protein-coupled receptor E2)
- COL16A1 (collagen type XVI alpha 1 chain)
- COL6A1 (collagen type VI alpha 1 chain)
- COL6A2 (collagen type VI alpha 2 chain)
- EMILIN2 (elastin microfibril interfacer 2)
- FBLN2 (fibulin 2)
- FBN1 (fibrillin 1)
- FBN2 (fibrillin 2)
- FBN3 (fibrillin 3)
- HSPG2 (heparan sulfate proteoglycan 2)
- LAMA1 (laminin subunit alpha 1)
- LTBP1 (latent transforming growth factor beta binding protein 1)
- LTBP3 (latent transforming growth factor beta binding protein 3)
- MFAP4 (microfibril associated protein 4)
- MFAP5 (microfibril associated protein 5)
- TGFBI (transforming growth factor beta induced)
- THSD4 (thrombospondin type 1 domain containing 4)

Identifier: GO:0001527
Synonyms: extended fibrils
Parent terms: is a supramolecular fiber; part of elastic fiber
